Organism: Gallus gallus
Source: Gene Ontology annotations
Aspect: biological process
Evidence codes: IEA electronic annotation

Genes annotated directly (1):
- DUSP10 (dual specificity phosphatase 10): involved in, IEA

GO term: negative regulation of epithelium regeneration
Any process that stops, prevents or reduces the frequency, rate or extent of epithelium regeneration.
Identifier: GO:1905042
Synonyms: down regulation of epithelium regeneration; down regulation of regeneration of epithelium; down-regulation of epithelium regeneration; down-regulation of regeneration of epithelium; downregulation of epithelium regeneration; downregulation of regeneration of epithelium
Parent terms: is a negative regulation of developmental growth; is a regulation of epithelium regeneration
Regulates: negatively regulates epithelium regeneration
